Organism: Homo sapiens
Source: KEA3, GTEx.coexp library
Content: genes co-expressed with the kinase across GTEx samples

Co-expressed genes (300):
ACCS, ACIN1, ADAT2, ADPGK, AHSA2P, AKAP17A, AKAP8, ALDH16A1, ALG13, ANAPC4, ANKHD1, ANKRD49, ANKZF1, AP5Z1, APH1A, ARGLU1, ARHGEF1, ARID1A, ARRDC1, ATAD2B, ATF6B, ATG16L2, ATP13A1, AUP1, BAZ2A,
BTG1, BTN3A1, BTN3A2, BTN3A3, CARD8, CASP10, CASP2, CCNL1, CCNL2, CDK11A, CDK13, CDK3, CEPT1, CHKB, CIITA, CLASRP, CLK1, CLK2, CNOT3, CPNE1, CREBZF, CRTC2, CTC1, CTDSP1, CTNND1,
CXXC1, D2HGDH, DCLRE1C, DDB2, DDX23, DDX39B, DDX56, DENND2D, DGKA, DHX15, DHX38, DIDO1, DLL1, EEF1G, EIF2B5, ELF1, ELK4, EML3, ENGASE, EPHB4, EPRS1, ERCC5, FAM111A, FAM193B, FCGRT,
FCHSD1, FGD2, FHIP2B, FKBP15, FNBP4, GGA2, GGA3, GON4L, GPBP1L1, GSAP, GSDMD, GTF3C2, GTPBP3, HCP5, HDAC7, HLA-DMA, HLA-F, HNRNPD, HNRNPH1, INO80D, IRAK4, IRF3, IST1, ITPR3, ITSN2,
KANSL1, KDM2A, KDM5C, KHDC4, KHNYN, KMT2D, KRI1, LINC00649, LINS1, LPAR6, LSM8, MAML1, MAN2B1, MAP3K1, MBD2, MCM9, MDM4, MED12, MED15, MED23, METTL17, METTL25B, METTL3, MITD1, MOV10,
MRI1, MTA2, MYO15B, MYSM1, NADSYN1, NBEAL2, NDST2, NECAP2, NFATC2IP, NIPBL, NKTR, NLRC5, NOL8, NOP53, NOTCH1, NSMCE4A, NSUN5P1, NUMA1, NUP85, NXF1, OFD1, OGT, PAN3, PARP10, PARP12,
PBX2, PCF11, PCGF3, PGBD2, PHF11, PHF12, PI4KB, PIEZO1, PML, PNN, POLG, POLM, PPP4R3A, PPP6R3, PRKCH, PRKD2, PRP4K, PRPF3, PRPF38B, PRR14, PSD4, PSMA3-AS1, PSMB8, PSME1, PTBP1,
QRICH1, RABEP2, RACK1, RAD9A, RBM39, RBM5, RBM6, RGL2, RHBDF2, RHOT2, RNF135, RNF213, RNF44, RNPEP, RPL10, RPL10A, RPL11, RPL12, RPL18, RPL18A, RPL19, RPL27A, RPL28, RPL29, RPL30,
RPL32P3, RPL7A, RPL8, RPLP1, RPLP2, RPS11, RPS12, RPS14, RPS15A, RPS16, RPS19, RPS20, RPS27, RPS27A, RPS3, RPS5, RPS9, RREB1, RUFY1, SEC24C, SEMA3F, SF3B1, SGSH, SH2D3A, SH3BP2,
SKIC2, SLC35H1, SLTM, SMARCD1, SP1, SP140L, SPG11, SRCAP, SREK1, SRRM2, SRSF11, SRSF2, SRSF4, SRSF6, SRSF7, SSH3, STAT6, STX4, SUSD6, SYTL1, TAF1C, TAFAZZIN, TAP2, TAPBP, TELO2,
TENT2, TEP1, TEPSIN, TET2, TIAL1, TMCO4, TMEM259, TNFRSF14, TOP3B, TRADD, TSPAN14, TTC31, TUG1, TYK2, UBA7, UHRF2, UNC93B1, UNK, VAMP8, VMAC, VPS16, VPS36, WDR11, WDR27, WDR33,
WDR55, WDR81, XRCC3, YJU2B, ZBED5, ZBTB40, ZC3H11A, ZCCHC8, ZFP36L2, ZFYVE26, ZNF107, ZNF121, ZNF207, ZNF266, ZNF276, ZNF316, ZNF317, ZNF335, ZNF384, ZNF589, ZNF600, ZNF655, ZNF700, ZNF75D, ZNF783

Kinase: IKBKB (inhibitor of nuclear factor kappa B kinase subunit beta)
